# regulation of potassium ion transport

Organism: Homo sapiens
Source: Harmonizome dataset GO Biological Process Annotations 2015
Set type: biological process

Any process that modulates the frequency, rate or extent of the directed movement of potassium ions (K+) into, out of or within a cell, or between cells, by means of some agent such as a transporter or pore. (Gene Ontology, GO_0043266)

Genes (63):
KCNAB1, DPP10, DRD2, HCRT, STK39, CASQ2, NOS3, ATP1B3, CAV1, KCNE5, CAB39, DPP6, GAL, HBP1, VIP, KIF5B, NOS1AP, HTR2A, KCNIP2, NPPA, ATP1B2, DRD1, GCK, KCNA5, KCNAB2,
ATF4, AKAP9, ADCYAP1, KCNJ1, ADRA2A, KCNE2, FHL1, CAV3, ACTN2, KCNE1, YWHAE, ADORA1, CACNA1D, KEL, KCNIP4, KCNE3, PTK2B, KCNJ2, WWP2, NEDD4, NEDD4L, KCNRG, KCNH2, NOS1, GALR2,
ATP1B1, KCNIP1, RNF207, KCNN2, AKAP6, KCNIP3, PRNP, DLG1, KCNQ1, OXSR1, ANK3, EDN3, ANK2

Link: http://amigo.geneontology.org/amigo/term/GO:0043266
